GO term: response to acetylcholine
Species: Mus musculus
Database: Gene Ontology annotations
Description: Any process that results in a change in state or activity of a cell or an organism (in terms of movement, secretion, enzyme production, gene expression, etc.) as a result of an acetylcholine stimulus.
Identifier: GO:1905144
Parent terms: is a response to nitrogen compound; is a response to oxygen-containing compound
Child terms with annotated genes: cellular response to acetylcholine (61)
Aspect: biological process
Evidence codes: IEA electronic annotation; IMP mutant phenotype; ISO sequence orthology

Genes annotated directly (8):
- Chrna7 (cholinergic receptor, nicotinic, alpha polypeptide 7): involved in, ISO; IEA
- Tspo (translocator protein): involved in, ISO; IEA
- Ednra (endothelin receptor type A): involved in, IMP (occurs in mesenteric artery) PMID:26531127
- Grxcr1 (glutaredoxin, cysteine rich 1): acts upstream of or within, IMP PMID:35235570
- Bloc1s6 (biogenesis of lysosomal organelles complex-1, subunit 6, pallidin): acts upstream of or within, IMP PMID:12485443
- Ccdc93 (coiled-coil domain containing 93): acts upstream of or within, IMP PMID:39250516
- Fbn1 (fibrillin 1): involved in, IMP (occurs in endothelial cell) PMID:12485443
- Chrna2 (cholinergic receptor nicotinic alpha 2 subunit): involved in, ISO; IEA

Genes annotated directly: involved in, ISO (4):
Chrnb2, Chrna4, Chrna3, Chrm3

Further genes annotated to more specific terms (55):
Chrnb3, Ly6h, Chrna5, Gna14, Chrnb4, Ly6e, Lynx1, Sorbs2, Ly6g6d, Ly6c2, Chrnd, Oprm1, Large1, Trpc1, Chrnb1, Chrna1, Gna11, Gnai2, Stim1, Cdk5r1, Chrm5, Chrna9, Ly6g2, Slurp2, Prkcb,
Psca, Ly6i, Rgs8, Crkl, Chrne, Hrh4, Gnaq, Hrh3, Anxa7, Chrm1, Ache, Chrm2, Rgs10, Ly6g6g, Plcb1, Orai1, Ly6c1, Lypd1, Ly6g6e, Sorbs1, Ly6g, Ly6a, Chrng, Chrm4, Ly6f,
Itpr1, Chrna6, Rock2, Chrna10, Atp2b4
